Organism: Aspergillus nidulans FGSC A4
Source: Gene Ontology annotations
Aspect: biological process
Evidence codes: IEA electronic annotation

Genes annotated directly: involved in, IEA (26):
ANIA_01231 ANIA_00040 ANIA_04289 lig4 ANIA_10649 ANIA_07845 ANIA_04883 ANIA_00376 ANIA_02714 ANIA_02724 ANIA_00368 ANIA_05254 ANIA_08576 ANIA_06114 ANIA_02616 ANIA_02670 ANIA_02711 ANIA_05470 pol2 ANIA_02661 ANIA_02635 ANIA_06069 ANIA_05227 ANIA_08648 ANIA_02796
ANIA_04789

Further genes annotated to more specific terms (22):
- ANIA_00809 (DNA-directed RNA polymerase II core subunit RPO21)
- ANIA_02446 (putative DNA polymerase delta subunit 4)
- ANIA_03373 (Y-family DNA polymerase)
- ANIA_03619 (MRX complex DNA-binding subunit)
- ANIA_03753 (telomerase reverse transcriptase)
- ANIA_03909 (putative DNA damage repair protein Mus42)
- ANIA_04678 (DNA-directed DNA polymerase eta)
- ANIA_04797 (telomere repeat binding factor family protein)
- ANIA_05617 (ssDNA-dependent ATPase MGS1)
- ANIA_05620 (putative DNA polymerase iota)
- ANIA_06298 (uncharacterized protein)
- ANIA_07308 (uncharacterized protein)
- ANIA_07325 (DNA-directed DNA polymerase delta POL3)
- ANIA_07423 (replication factor A subunit protein RFA1)
- ANIA_07439 (DNA polymerase epsilon noncatalytic subunit)
- ANIA_08724 (WW domain binding protein 11)
- ANIA_10076 (vezatin family protein)
- ANIA_10256 (uncharacterized protein)
- ANIA_10470 (DNA-directed DNA polymerase delta subunit POL31)
- ANIA_10712 (H/ACA ribonucleoprotein complex subunit GAR1/NAF1)
- ANIA_10755 (DNA-directed DNA polymerase alpha catalytic subunit POL1)
- rad5

GO term: DNA biosynthetic process
The biosynthetic process resulting in the formation of DNA.
Identifier: GO:0071897
Synonyms: DNA anabolism; DNA biosynthesis; DNA formation; DNA synthesis
Parent terms: is a DNA metabolic process; is a nucleic acid biosynthetic process
Child terms with annotated genes: DNA synthesis involved in DNA repair (5); RNA-templated DNA biosynthetic process (26); DNA synthesis involved in DNA replication (11)
